GO term: female analia development
Species: Drosophila melanogaster
Database: Gene Ontology annotations
Description: The process whose specific outcome is the progression of the analia of the female over time, from formation to the mature structure. The analia is the posterior-most vertral appendage that develops from the genital disc. An example of this process is found in Drosophila melanogaster.
Identifier: GO:0045497
Parent terms: is a analia development
Aspect: biological process
Evidence codes: IMP mutant phenotype; NAS non-traceable author statement

Genes annotated directly (2):
- dsx (doublesex): involved in, NAS PMID:11494318
- ken (ken and barbie): involved in, IMP PMID:14518006
